GO term: vesicle transport along microtubule
Species: Aspergillus nidulans FGSC A4
Database: Gene Ontology annotations
Description: The directed movement of a vesicle along a microtubule, mediated by motor proteins. This process begins with the attachment of a vesicle to a microtubule, and ends when the vesicle reaches its final destination.
Identifier: GO:0047496
Synonyms: microtubule-based vesicle localization
Parent terms: is a organelle transport along microtubule; is a vesicle cytoskeletal trafficking
Aspect: biological process
Evidence codes: IBA biological aspect of ancestor; IEA electronic annotation; IMP mutant phenotype

Genes annotated directly (5):
- nudA (dynein heavy chain): acts upstream of or within, IMP PMID:19037104
- ANIA_10804 (battenin family protein): involved in, IBA
- nudE: involved in, IBA
- uncA (kinesin-3 motor protein uncA): involved in, IBA; IEA | acts upstream of or within, IMP PMID:19037104
- uncB (kinesin-3 family protein uncB): involved in, IBA
